GO term: DNA-dependent protein kinase-DNA ligase 4 complex
Species: Macaca mulatta
Database: Gene Ontology annotations
Description: A large protein complex which is involved in the repair of DNA double-strand breaks and, in mammals, V(D)J recombination events. It consists of the DNA-dependent protein kinase catalytic subunit (DNA-PKcs), the DNA end-binding heterodimer Ku, the nuclear phosphoprotein XRCC4 or a homolog thereof, and DNA ligase IV.
Identifier: GO:0005958
Parent terms: is a nonhomologous end joining complex; is a nuclear protein-containing complex
Aspect: cellular component
Evidence codes: IBA biological aspect of ancestor; IEA electronic annotation

Genes annotated directly (2):
- LIG4 (DNA ligase 4): part of, IBA; IEA
- XRCC4 (X-ray repair cross complementing 4): part of, IBA; IEA

Genes annotated directly: part of, IEA (4):
PRKDC, XRCC5, NHEJ1, XRCC6
